Organism: Homo sapiens
Source: CellMarker 2.0
Tissue: Hair follicle
Condition: normal

Marker genes (3):
- CD200 (CD200 molecule): experiment (PMID 18558994)
- Cytokeratin-15: experiment (PMID 18558994)
- Cytokeratin-19: experiment (PMID 18558994)

Cell type: Epithelial hair follicle stem cell, Hair follicle
Cell Ontology: CL:0000034
Papers: Immunophenotyping of the human bulge region: the quest to define useful in situ markers for human epithelial hair follicle stem cells and their niche. Experimental dermatology 2008 (PMID 18558994)
